AHDC1 (Homo sapiens): relations recorded in curated interaction databases

AHDC1 interacts with ADNP (BioGRID) [PMID 24981860]; ADNP2 (BioGRID) [PMID 24981860]; APP (BioGRID) [PMID 21832049]; AR (IntAct/BioGRID) [PMID 33640491]; ATXN1 (IntAct/BioGRID) [PMID 16713569, 32814053]; CBX1 (IntAct/BioGRID) [PMID 20850016, 24981860, 26496610, 27705803, 35271311]; CBX3 (IntAct/BioGRID) [PMID 27705803, 33961781]; CBX5 (IntAct/BioGRID) [PMID 20562864, 20850016, 27705803]; CBX6 (IntAct/BioGRID) [PMID 21282530]; CD6 (BioGRID) [PMID 33961781]; CHAMP1 (BioGRID) [PMID 24981860]; CLEC11A (BioGRID) [PMID 33961781]; COP1 (BioGRID) [PMID 37689310]; CPM (BioGRID) [PMID 33961781]; CRTAP (BioGRID) [PMID 33961781]; CSRNP1 (BioGRID) [PMID 33961781]; DAPK1 (IntAct/BioGRID) [PMID 29513927]; DCAF12 (BioGRID) [PMID 37689310]; DDA1 (BioGRID) [PMID 37689310]; DDX39A (BioGRID) [PMID 32393512]; DOK5 (IntAct/BioGRID) [PMID 25814554]; DOT1L (BioGRID) [PMID 35850772]; ECM1 (BioGRID) [PMID 33961781]; EHMT2 (BioGRID) [PMID 24981860]; ESR1 (IntAct/BioGRID) [PMID 31527615].
AHDC1 interacts with ESR2 (BioGRID) [PMID 29509190]; FBL (IntAct/BioGRID) [PMID 26186194, 28514442]; GSK3A (BioGRID) [PMID 27684187]; H3-4 (BioGRID) [PMID 20850016]; H4C1 (BioGRID) [PMID 30804502]; H4C11 (BioGRID) [PMID 30804502]; H4C12 (BioGRID) [PMID 30804502]; H4C13 (BioGRID) [PMID 30804502]; H4C14 (BioGRID) [PMID 30804502]; H4C15 (BioGRID) [PMID 30804502]; H4C16 (BioGRID) [PMID 30804502]; H4C2 (BioGRID) [PMID 30804502]; H4C3 (BioGRID) [PMID 30804502]; H4C4 (BioGRID) [PMID 30804502]; H4C5 (BioGRID) [PMID 30804502]; H4C6 (BioGRID) [PMID 30804502]; H4C8 (BioGRID) [PMID 30804502]; H4C9 (BioGRID) [PMID 30804502]; HAL (BioGRID) [PMID 33961781]; HNRNPH1 (BioGRID) [PMID 26760575]; HNRNPL (BioGRID) [PMID 28611215]; HTT (IntAct) [PMID 32814053]; IKZF5 (IntAct/BioGRID) [PMID 28514442, 33961781]; IL37 (BioGRID) [PMID 33961781]; ITSN2 (BioGRID) [PMID 22558309].
AHDC1 interacts with LRIF1 (BioGRID) [PMID 24981860]; LRRK2 (IntAct/BioGRID) [PMID 29513927]; MEN1 (BioGRID) [PMID 35850772]; MFHAS1 (IntAct/BioGRID) [PMID 29513927]; MYH9 (IntAct/BioGRID) [PMID 26496610]; NAGK (BioGRID) [PMID 33961781]; NUP35 (BioGRID) [PMID 32344865]; NUP43 (BioGRID) [PMID 37689310]; PML (BioGRID) [PMID 34795231]; RPL4 (BioGRID) [PMID 33961781]; SCAI (BioGRID) [PMID 24981860, 28700933]; SENP7 (IntAct/BioGRID) [PMID 27705803]; SERPINA12 (BioGRID) [PMID 33961781]; SNRNP40 (BioGRID) [PMID 37689310]; SNX27 (BioGRID) [PMID 34315543]; SOX2 (BioGRID) [PMID 34732716]; SUZ12 (BioGRID) [PMID 27634302]; TLE3 (BioGRID) [PMID 37689310]; TOP3B (BioGRID) [PMID 35748872]; TRIM25 (BioGRID) [PMID 29117863]; TRIM68 (IntAct/BioGRID) [PMID 28514442, 33961781]; UBR3 (IntAct/BioGRID) [PMID 26186194, 28514442, 33961781]; VIRMA (BioGRID) [PMID 29507755]; WDR45B (BioGRID) [PMID 33961781]; WWP2 (BioGRID) [PMID 31048545].
AHDC1 interacts with ZDHHC17 (IntAct/BioGRID) [PMID 24705354]; ZNF280D (BioGRID) [PMID 24981860]; ZNF324B (IntAct/BioGRID) [PMID 28514442, 33961781]; ZNF644 (BioGRID) [PMID 24981860].